Phenotype: Suck reflex
Species: Homo sapiens
Database: Human Phenotype Ontology gene annotations
Description: A type of primitive reflex that is elicited by lightly touching or tapping on the lips with an object such as a tongue blade, reflex hammer, or the examiner's finger. At times the reflex is obtained merely by approaching the lips with an object. A positive suck reflex consists of sucking movements by the lips when they are stroked or touched.
Identifier: HP:0030906
Synonyms: Persistent nutritive suckle swallow
Parent terms: is a Primitive reflex

Genes with this phenotype in their diseases (1):
- NGLY1 (N-glycanase 1): congenital disorder of deglycosylation 1 (OMIM:615273, 10/11); Alacrimia-choreoathetosis-liver dysfunction syndrome (ORPHA:404454, occasional)
